Organism: Homo sapiens
Source: Gene Ontology annotations
Aspect: biological process
Evidence codes: IEA electronic annotation; TAS traceable author statement

Genes annotated directly (2):
- SLC35E3 (solute carrier family 35 member E3): involved in, IEA
- UNC93A (unc-93 homolog A): involved in, IEA

Genes annotated directly: involved in, TAS (6):
- LYVE1 (lymphatic vessel endothelial hyaluronan receptor 1)
- SLC17A5 (solute carrier family 17 member 5)
- HMMR (hyaluronan mediated motility receptor)
- STAB2 (stabilin 2)
- ABCC5 (ATP binding cassette subfamily C member 5)
- CD44 (CD44 molecule (IN blood group))

Further genes annotated to more specific terms (82):
ABCC3, ABCC4, ABCC6, ABCG1, ADCY10, ANKH, ARF1, CALHM1, CALHM2, CALHM3, CALHM6, CD47, CLN3, CR1, GLTP, GUK1, LBP, LRRC8A, LRRC8B, LRRC8C, LRRC8E, MFSD2A, NPC2, PANX1, PLA2G10,
PLEKHA8, PLTP, PSAP, RALBP1, RFT1, SCARB1, SHOC2, SLC15A2, SLC15A3, SLC15A4, SLC17A3, SLC17A9, SLC19A1, SLC25A17, SLC25A19, SLC25A23, SLC25A24, SLC25A25, SLC25A26, SLC25A31, SLC25A4, SLC25A41, SLC25A42, SLC25A5, SLC25A6,
SLC28A1, SLC28A2, SLC28A3, SLC29A1, SLC29A2, SLC29A3, SLC29A4, SLC35A1, SLC35A2, SLC35A3, SLC35A4, SLC35A5, SLC35B1, SLC35B2, SLC35B3, SLC35B4, SLC35C1, SLC35D1, SLC35D2, SLC35D3, SLC35D4, SLC35G3, SLC35H1, SLC37A1, SLC37A2,
SLC37A4, SLC46A2, SLC50A1, SLC5A1, SLC5A2, SPNS1, VLDLR

GO term: carbohydrate derivative transport
The directed movement of a carbohydrate derivative into, out of or within a cell, or between cells, by means of some agent such as a transporter or pore.
Identifier: GO:1901264
Parent terms: is a transport
Child terms with annotated genes: hexose phosphate transport (4); nucleotide-sugar transmembrane transport (14); peptidoglycan transport (3); nucleoside transport (8); purine ribonucleotide transport (33); lipopolysaccharide transport (2); deoxynucleotide transport (1); glycoprotein transport (3); glycolipid transport (8); lysophospholipid transport (3); glycoside transport (5)
